Dimethindene maleate
Homo sapiens, DSigDB

Evidence: PubChem bioassay activity

Targets (2):
- CHRM1 (cholinergic receptor muscarinic 1)
- CHRM4 (cholinergic receptor muscarinic 4)
